Proteinase activated receptor 4 (F2RL3)
Therapeutic Target Database, literature-reported target

Gene: F2RL3
Synonyms: Thrombin receptor-like 3; Protease activated receptor 4; F2RL3; Coagulation factor II receptor-like3
Class: GPCR rhodopsin
Function: Receptor for activated thrombin or trypsin coupled to G proteins that stimulate phosphoinositide hydrolysis. May play a role in platelets activation.

Drugs by highest clinical status
Terminated: SC-47643 (inhibitor)
Investigative: Ethyl 4-(1-benzyl-1H-indazol-3-yl)benzoate (inhibitor)
